# Ependymoma

Organism: Homo sapiens
Source: Enrichr library Elsevier Pathway Collection
Set type: genes taking part in a curated pathway
Resource: http://www.transgene.ru/disease-pathways/

Genes (43):
- GLI2 (GLI family zinc finger 2)
- EP300 (EP300 lysine acetyltransferase)
- IGF1R (insulin like growth factor 1 receptor)
- HES5 (hes family bHLH transcription factor 5)
- SHH (sonic hedgehog signaling molecule)
- JAG2 (jagged canonical Notch ligand 2)
- NOTCH2 (notch receptor 2)
- SMO (smoothened, frizzled class receptor)
- HEY2 (hes related family bHLH transcription factor with YRPW motif 2)
- FYN (FYN proto-oncogene, Src family tyrosine kinase)
- AKT1 (AKT serine/threonine kinase 1)
- TERT (telomerase reverse transcriptase)
- MEN1 (menin 1)
- CCND1 (cyclin D1)
- SOX9 (SRY-box transcription factor 9)
- NF2 (NF2, moesin-ezrin-radixin like (MERLIN) tumor suppressor)
- GLI1 (GLI family zinc finger 1)
- TP53 (tumor protein p53)
- EFNB2 (ephrin B2)
- EFNA3 (ephrin A3)
- MYC (MYC proto-oncogene, bHLH transcription factor)
- NOTCH1 (notch receptor 1)
- PDPK1 (3-phosphoinositide dependent protein kinase 1)
- TP73 (tumor protein p73)
- DLL3 (delta like canonical Notch ligand 3)
- CDKN2A (cyclin dependent kinase inhibitor 2A)
- ERBB2 (erb-b2 receptor tyrosine kinase 2)
- PTK2 (protein tyrosine kinase 2)
- IGF2 (insulin like growth factor 2)
- ERBB4 (erb-b2 receptor tyrosine kinase 4)
- HES1 (hes family bHLH transcription factor 1)
- PTCH1 (patched 1)
- RBPJ (recombination signal binding protein for immunoglobulin kappa J region)
- HOXB5 (homeobox B5)
- JAG1 (jagged canonical Notch ligand 1)
- SCHIP1 (schwannomin interacting protein 1)
- MAML1 (mastermind like transcriptional coactivator 1)
- NRG1 (neuregulin 1)
- DLL1 (delta like canonical Notch ligand 1)
- MDM2 (MDM2 proto-oncogene)
- EPHB3 (EPH receptor B3)
- HOXA9 (homeobox A9)
- EPHB2 (EPH receptor B2)
